Organism: Caenorhabditis elegans
Source: Alliance of Genome Resources disease annotations
Evidence codes: IEA electronic annotation

Associated genes (5):
- ifc-1 (Intermediate filament protein ifc-1): implicated via orthology, IEA based on KRT5 (Hsa)
- ifc-2 (IF rod domain-containing protein;Intermediate Filament, C;Intermediate filament protein ifc-2): implicated via orthology, IEA based on KRT5 (Hsa)
- K03B8.6 (uncharacterized protein): marker via orthology, IEA based on MMP9 (Hsa)
- tsp-20 (Tetraspanin): implicated via orthology, IEA based on CD151 (Hsa)
- vab-10 (Calponin-homology (CH) domain-containing protein;GAR domain-containing protein;Microtubule-actin cross-linking factor 1;Nesprin-1;Spectrin beta chain): implicated via orthology, IEA based on DST (Hsa)

Disease: epidermolysis bullosa simplex
An epidermolysis bullosa that is characterized by recurrent blistering at the level of the epidermis secondary to minor trauma, which can cause limited wounds, dehydration, electrolyte abnormalities, severe infection, among other issues, and has material basis in mutation in the KRT5, KRT14, or PLEC genes, which encode keratin and plectin proteins that provide resilience in skin.
Identifier: DOID:4644
Synonyms: Epidermolysis Bullosa Simplex, Cockayne Touraine Type
Parent terms: is a epidermolysis bullosa
Child terms with annotated genes: generalized severe epidermolysis bullosa simplex 1A (2); epidermolysis bullosa simplex 2F with mottled pigmentation (2)
